Cataract congenital dominant non nuclear
Homo sapiens, Enrichr library Rare Diseases GeneRIF Gene Lists

Set type: genes associated with a disease
Resource: https://www.ncbi.nlm.nih.gov/gene/about-generif

Genes (19):
- CRYGS (crystallin gamma S)
- FTL (ferritin light chain)
- CRYGD (crystallin gamma D)
- BFSP1 (beaded filament structural protein 1)
- CRYBA1 (crystallin beta A1)
- GJA8 (gap junction protein alpha 8)
- CRYGC (crystallin gamma C)
- MIP (major intrinsic protein of lens fiber)
- CRYBB2 (crystallin beta B2)
- WFS1 (wolframin ER transmembrane glycoprotein)
- PITX3 (paired like homeodomain 3)
- CRYAA (crystallin alpha A)
- CRYAB (crystallin alpha B)
- BRD4 (bromodomain containing 4)
- GJA3 (gap junction protein alpha 3)
- NHS (NHS actin remodeling regulator)
- BCOR (BCL6 corepressor)
- FOXE3 (forkhead box E3)
- CRYBB1 (crystallin beta B1)
